Phenotype: backward locomotion variant
Species: Caenorhabditis elegans
Database: WormBase phenotype annotations
Description: Variations in the spontaneous or induced backward crawling locomotion of an animal compared to control.
Identifier: WBPhenotype:0001005
Parent terms: is a reversal variant
Child terms with annotated genes: backing uncoordinated (21); backing increased (35); backing not sustained (2); backing decreased (131); backing absent (3)

Genes whose perturbation gives this phenotype (145):
- cat-2 (Biopterin-dependent aromatic amino acid hydroxylase family profile domain-containing protein;Tyrosine 3-monooxygenase): (allele) WBPaper00043908
- egl-36 (Potassium voltage-gated channel protein egl-36): (allele) WBPaper00043908
- mab-21 (Protein male abnormal 21): (allele) WB:WBVar00000583
- delm-2 (DEgenerin Linked to Mechanosensation): (allele) WBPaper00043908
- goa-1 (Guanine nucleotide-binding protein G(o) subunit alpha): (allele) WBPaper00043908
- flp-19 (WANQVRF-amide): (allele) WBPaper00043908
- sem-4 (Spalt-like protein sem-4): (allele) WBPaper00043908
- unc-25 (Glutamate decarboxylase;Glutamate decarboxylase 1): (allele) WB:WBVar00143000
- unc-27 (Troponin I 2): (allele) WB:WBVar00142999
- ser-1 (G-protein coupled receptors family 1 profile domain-containing protein): (allele) WBPaper00043908
- egl-20 (Protein Wnt): (RNAi) WBPaper00041124
- acr-6 (AcetylCholine Receptor): (allele) WBPaper00043908
- unc-30 (Homeobox domain-containing protein;Homeobox protein unc-30): (allele) WB:WBVar00143025
- dpl-1 (Transcription factor dpl-1): (RNAi) WBPaper00004635
- unc-116 (Kinesin heavy chain): (allele) WB:WBVar00144701
- sma-3 (Dwarfin sma-3): (allele) WBPaper00043908
- ets-10 (ETS class transcription factor): (allele) WBPaper00043908
- snf-7 (Transporter): (allele) WBPaper00043908
- delm-1 (DEgenerin Linked to Mechanosensation): (allele) WBPaper00043908
- egas-2 (EGF-like domain-containing protein): (allele) WBPaper00043908
- egl-40: (allele) WBPaper00043908
- gpa-13 (Guanine nucleotide-binding protein alpha-13 subunit): (allele) WBPaper00043908
- nlp-17 (Neuropeptide-Like Protein): (allele) WBPaper00043908
- unc-63 (Acetylcholine receptor subunit alpha-type unc-63): (allele) WB:WBVar00275208
- dop-1 (Dopamine receptor 1): (allele) WBPaper00043908
- ZK1010.t1 (tRNA-Ser): (allele) WBPaper00043908
- gpb-2 (Guanine nucleotide-binding protein subunit beta-2): (allele) WBPaper00043908
- unc-43 (Calcium/calmodulin-dependent protein kinase II association-domain domain-containing protein;Calcium/calmodulin-dependent protein kinase type II): (allele) WB:WBVar00143187
- gpa-10 (Guanine nucleotide-binding protein alpha-10 subunit): (allele) WBPaper00043908
- mab-9 (T-box protein 12): (allele) WBPaper00031616
- tdc-1 (Tyrosine decarboxylase): (allele) WBPaper00039982
- srp-8 (Serpin domain-containing protein): (allele) WBPaper00043908
- flp-28 (FMRF-Like Peptide): (allele) WBPaper00043908
- dop-3 (Dopamine receptor 3): (allele) WBPaper00043908
- flp-18 (SVPGVLRF-amide 3): (allele) WBPaper00043908
- egl-23 (Potassium channel domain-containing protein): (allele) WBPaper00043908
- lev-1 (Acetylcholine receptor subunit beta-type lev-1): (allele) WBPaper00043908
- npr-3 (Neuropeptide receptor 3): (allele) WBPaper00043908
- gpa-14 (Guanine nucleotide-binding protein alpha-14 subunit): (allele) WBPaper00043908
- acr-3 (Acetylcholine receptor subunit beta-type acr-3): (allele) WBPaper00043908
- snf-4 (pseudo): (allele) WBPaper00043908
- unc-46 (Lysosome-associated membrane glycoprotein 5): (allele) WB:WBVar00143011
- osm-9 (Ion transport domain-containing protein): (allele) WBPaper00043908
- egl-1 (Programmed cell death activator egl-1): (allele) WBPaper00043908
- unc-14 (RUN domain-containing protein): (allele) WBPaper00043908
- unc-123: (allele) WB:WBVar00088060
- acd-2 (DEgenerin Like): (allele) WBPaper00043908
- nlp-20 (Neuropeptide-Like Protein): (allele) WBPaper00043908
- snf-2 (Transporter): (allele) WBPaper00043908
- C15C8.8 (uncharacterized protein): (allele) WBPaper00043908
- egl-11: (allele) WBPaper00043908
- lon-2 (LONg): (allele) WBPaper00043908
- egl-14: (allele) WBPaper00043908
- egl-8 (1-phosphatidylinositol 4,5-bisphosphate phosphodiesterase;1-phosphatidylinositol 4,5-bisphosphate phosphodiesterase beta egl-8;Phosphoinositide phospholipase C): (allele) WBPaper00043908
- flp-6 (QQDSEVEREMM): (allele) WBPaper00043908
- egl-49: (allele) WBPaper00043908
- acr-10 (AcetylCholine Receptor): (allele) WBPaper00043908
- unc-55 (Nuclear hormone receptor unc-55): (allele) WBPaper00043908
- unc-42 (Homeobox protein unc-42): (allele) WBPaper00043908
- nlp-15 (Neuropeptide-Like Protein): (allele) WBPaper00043908
- ins-25 (INSulin related): (allele) WBPaper00043908
- sup-9 (Two pore potassium channel protein sup-9): (allele) WBPaper00043908
- K11G12.9 (ncRNA): (allele) WBPaper00043908
- unc-79 (Uncoordinated protein 79): (allele) WBPaper00043908
- egl-46 (Transcription factor egl-46): (allele) WBPaper00043908
- pkc-1 (Protein kinase C;Protein kinase C-like 1B): (allele) WBPaper00043908
- basl-1 (Aromatic-L-amino-acid decarboxylase): (allele) WBPaper00043908
- gpa-5 (Guanine nucleotide-binding protein alpha-5 subunit): (allele) WBPaper00043908
- ser-6 (G-protein coupled receptors family 1 profile domain-containing protein): (allele) WBPaper00043908
- unc-8 (Degenerin unc-8): (allele) WBPaper00043908
- eat-16 (RGS domain-containing protein;Regulator of G-protein signaling 7): (allele) WBPaper00043908
- egl-47 (putative G-protein coupled receptor egl-47): (allele) WBPaper00043908
- unc-7 (Innexin;Innexin unc-7): (allele) WBPaper00043908
- bas-1 (Aromatic-L-amino-acid decarboxylase): (allele) WBPaper00043908
- T10A3.5 (ncRNA): (allele) WBPaper00043908
- egl-28: (allele) WBPaper00043908
- unc-47 (Vesicular GABA transporter): (allele) WB:WBVar00143102
- lgc-55 (Ligand-Gated ion Channel): (allele) WBPaper00039982
- egl-13 (HMG box domain-containing protein;Transcription factor egl-13): (allele) WBPaper00043908
- ins-28 (INSulin related): (allele) WBPaper00043908
- egl-19 (Voltage-dependent L-type calcium channel subunit alpha): (allele) WBPaper00043908
- unc-10 (Rab-3-interacting molecule unc-10): (allele) WBPaper00043908
- unc-80 (Protein unc-80): (allele) WBPaper00043908
- gpa-15 (Guanine nucleotide-binding protein alpha-15 subunit): (allele) WBPaper00043908
- gpa-4 (Guanine nucleotide-binding protein alpha-4 subunit): (allele) WBPaper00043908
- acr-21 (AcetylCholine Receptor): (allele) WBPaper00043908
- gpa-7 (Guanine nucleotide-binding protein alpha-7 subunit): (allele) WBPaper00043908
- egl-10 (Regulator of G-protein signaling egl-10): (allele) WBPaper00043908
- del-7 (Acid-sensing ion channel 1-like): (allele) WBPaper00043908
- unc-4 (Homeobox protein unc-4): (RNAi) WBPaper00003523
- unc-85 (putative histone chaperone asf-1): (allele) WB:WBVar00143989
- gpa-16 (Guanine nucleotide-binding protein alpha-16 subunit): (allele) WBPaper00043908
- 21ur-13027 (ncRNA): (allele) WBPaper00043908
- ceh-13 (Homeobox protein ceh-13): (allele) WBPaper00003508
- tyra-2 (Tyramine receptor tyra-2): (allele) WBPaper00043908
- ins-15 (INSulin related): (allele) WBPaper00043908
- tom-1 (Lethal giant larvae homologue 2 domain-containing protein;V-SNARE coiled-coil homology domain-containing protein): (allele) WBPaper00043908
- irx-1 (Putative iroquois-class homeodomain protein irx-1): (RNAi) WBPaper00040363
- npr-9 (Galanin-like G-protein coupled receptor npr-9): (allele) WBPaper00043908
- gpa-9 (Guanine nucleotide-binding protein alpha-9 subunit): (allele) WBPaper00043908
- daf-5 (Ski protein homolog): (allele) WBPaper00043908
- unc-59 (Septin): (allele) WB:WBVar00143070
- npr-1 (Neuropeptide receptor npr-1): (allele) WBPaper00043908
- egl-15 (Myoblast growth factor receptor egl-15;receptor protein-tyrosine kinase): (allele) WBPaper00043908
- cogc-1 (Conserved oligomeric Golgi complex subunit 1): (allele) WBPaper00036735
- unc-40 (Netrin receptor unc-40): (allele) WBPaper00043908
- daf-7 (Dauer larva development regulatory growth factor daf-7): (allele) WBPaper00043908
- unc-49 (Gamma-aminobutyric acid receptor subunit beta;Neur_chan_memb domain-containing protein;Neurotransmitter-gated ion-channel ligand-binding domain-containing protein;Neurotransmitter-gated ion-channel transmembrane domain-containing protein;uncharacterized protein): (allele) WB:WBVar00143164
- W07E11.1 (glutamate synthase (NADH)): (allele) WBPaper00043908
- npr-10 (G-protein coupled receptors family 1 profile domain-containing protein): (allele) WBPaper00043908
- M01A10.7 (ncRNA): (allele) WBPaper00043908
- apa-2 (AP-2 complex subunit alpha): (allele) WBPaper00042286
- ins-4 (putative insulin-like peptide beta-type 1): (allele) WBPaper00043908
- acr-2 (Acetylcholine receptor subunit beta-type acr-2): (allele) WBPaper00043908
- unc-86 (Transcription factor unc-86): (allele) WBPaper00043908
- hlb-1 (Liprin-beta homolog): (allele) WBPaper00033002
- twk-40 (Potassium channel domain-containing protein): (allele) WBPaper00064001
- T10A3.2 (ncRNA): (allele) WBPaper00043908
- odr-3 (Guanine nucleotide-binding protein alpha-17 subunit): (allele) WBPaper00043908
- egl-2 (Potassium voltage-gated channel protein eag): (allele) WBPaper00043908
- flr-1 (amiloride-sensitive sodium channel family protein): (allele) WBPaper00043908
- gpa-11 (Guanine nucleotide-binding protein alpha-11 subunit): (allele) WBPaper00043908
- mab-31 (Male abnormal protein mab-31): (allele) WBPaper00036735
- egas-3 (EGF-like domain-containing protein): (allele) WBPaper00043908
- acr-11 (AcetylCholine Receptor): (allele) WBPaper00043908
- unc-75 (RRM domain-containing protein): (allele) WBPaper00043908
- unc-6 (Netrin unc-6): (allele) WB:WBVar00142950
- pdl-1 (Phosphodiesterase delta-like protein): (allele) WBPaper00043908
- C15C8.6 (Serpentine Receptor, class Z): (allele) WBPaper00043908
- F54E4.4 (ShKT domain-containing protein): (allele) WBPaper00043908
- ocrl-1 (Rho-GAP domain-containing protein): (allele) WBPaper00043908
- egl-30 (Guanine nucleotide-binding protein subunit alpha): (allele) WBPaper00043908
- gpa-6 (Guanine nucleotide-binding protein alpha-6 subunit): (allele) WBPaper00043908
- lov-1 (Location of vulva defective 1): (allele) WBPaper00043908
- unc-77 (Sodium leak channel NALCN): (allele) WBPaper00043908
- scc-2 (Nipped-B-like protein scc-2): (allele) WBPaper00043908
- unc-89 (Muscle M-line assembly protein unc-89): (allele) WBPaper00043908
- C27H5.9 (ncRNA): (allele) WBPaper00043908
- acr-18 (AcetylCholine Receptor): (allele) WBPaper00043908
- unc-2 (Voltage-dependent calcium channel type A subunit alpha-1): (allele) WBPaper00043908
- egl-44 (TEA domain-containing protein;Transcription enhancer factor-like protein egl-44): (allele) WBPaper00043908
- npr-12 (G-protein coupled receptors family 1 profile domain-containing protein): (allele) WBPaper00043908
- unc-53 (Adapter protein unc-53;Calponin-homology (CH) domain-containing protein): (allele) WB:WBVar00143183
- C27H5.10 (ncRNA): (allele) WBPaper00043908
- unc-115 (Actin-binding lim zn-finger protein limatin involved in axon guidance): (allele) WBPaper00043908

Further genes annotated to more specific terms (167):
flp-20, rad-54.L2, ser-7, T19C4.17, unc-29, egl-50, nlp-2, npr-20, unc-26, gpc-1, del-1, ZK1290.18, dpy-20, dop-2, lin-39, unc-61, unc-32, egl-7, hcf-1, flp-16, vab-7, ins-3, trp-2, gpa-2, C01G10.20,
mir-124, T19C4.5, 21ur-2262, egl-24, 21ur-14233, daf-3, unc-1, unc-118, trpl-5, T19C4.12, unc-60, flp-3, T19A6.1, npr-11, 21ur-11728, unc-105, C02D4.9, nlp-1, syg-1, unc-69, mod-5, zyg-9, ins-18, gon-2, ser-2,
unc-127, flp-12, unc-37, lev-8, unc-98, acr-7, unc-18, syg-2, acc-4, flp-21, ins-22, egl-21, unc-101, unc-44, ser-4, npr-7, trp-4, fax-1, unc-16, ins-16, ocr-4, unc-3, tni-1, T19C4.t1, 21ur-5158,
21ur-4260, unc-45, unc-24, flp-1, dat-1, 21ur-7268, unc-122, ser-5, egl-18, nlp-18, F53F10.9, sdn-1, flp-13, unc-103, egl-33, C38D9.2, flp-11, nlp-14, C29E6.8, F55A8.7, flp-10, gpa-8, unc-31, unc-38, del-9,
dop-4, gpa-1, cat-4, 21ur-4646, T19C4.19, acd-5, mir-8205, unc-65, mec-10, egl-9, sma-2, C25D7.19, egl-6, egg-5, asic-1, flp-33, ins-31, flp-9, egl-31, mod-1, flp-17, unc-108, tbh-1, rab-3, dnc-1,
acr-9, acr-23, nlp-12, jnk-1, T14B1.1, ric-19, trp-1, tph-1, ocr-3, nlp-3, egl-12, egl-5, ric-4, snf-9, sng-1, ins-2, ins-35, npr-5, mab-24, unc-68, unc-11, unc-9, unc-76, snf-5, unc-74,
egl-32, 21ur-8078, egl-27, trpa-2, unc-34, acr-19, snf-8, snt-1, tln-1, unc-104, trpa-1, gly-2, nlp-8, T01B6.1, acr-15, mcm-4, 21ur-14100
